ZFP64 (Homo sapiens): relations recorded in MSigDB transcription factor motif sets

ZFP64 has its expression controlled by ELK1; GABPA; GABPB2.